Organism: Homo sapiens
Source: miEAA, GO Annotations indirect mature

microRNAs (36):
- hsa-miR-4641
- hsa-miR-629-3p
- hsa-miR-4469
- hsa-miR-4287
- hsa-miR-6512-3p
- hsa-miR-124-3p
- hsa-miR-1255a
- hsa-miR-6868-3p
- hsa-miR-4659b-3p
- hsa-miR-6832-3p
- hsa-miR-500a-5p
- hsa-miR-6849-3p
- hsa-miR-26b-5p
- hsa-miR-4713-5p
- hsa-miR-6875-3p
- hsa-miR-6744-5p
- hsa-miR-1255b-5p
- hsa-miR-7113-3p
- hsa-miR-652-5p
- hsa-miR-100-5p
- hsa-miR-335-5p
- hsa-miR-758-3p
- hsa-miR-6720-5p
- hsa-miR-204-5p
- hsa-miR-186-5p
- hsa-miR-2113
- hsa-miR-5010-3p
- hsa-miR-6867-3p
- hsa-miR-211-5p
- hsa-miR-1248
- hsa-miR-96-5p
- hsa-miR-5586-5p
- hsa-miR-1237-3p
- hsa-miR-4685-3p
- hsa-miR-4659a-3p
- hsa-miR-6835-3p

microRNA set: L-glutamate import (GO:0051938)
